microRNA set: protein refolding (GO:0042026)
Species: Mus musculus
Database: miEAA, GO Annotations indirect mature

microRNAs (22):
- mmu-miR-122-5p
- mmu-miR-466c-5p
- mmu-miR-544-3p
- mmu-miR-1904
- mmu-miR-1192
- mmu-miR-876-5p
- mmu-miR-181a-5p
- mmu-miR-26a-5p
- mmu-miR-3102-3p
- mmu-miR-5135
- mmu-miR-335-3p
- mmu-miR-466o-5p
- mmu-miR-466b-5p
- mmu-miR-155-3p
- mmu-miR-495-3p
- mmu-miR-1a-3p
- mmu-miR-511-3p
- mmu-miR-669k-3p
- mmu-miR-1968-5p
- mmu-miR-669h-3p
- mmu-miR-568
- mmu-miR-181b-5p
